12115547-Table4
Homo sapiens, Harmonizome dataset GeneSigDB Published Gene Signatures

Study: PMID:12115547
Link: http://genesigdb.org/genesigdb/signaturedetail.jsp?signatureId=12115547-Table4
Set type: PubMedID
Association: gene-PubMedID associations by PubMedID of publication reporting gene signature
Measurement: association by data aggregation

Genes (59):
ATP5PF, BHMT, CCNA2, CCNG1, CD74, CD99, CDC123, CDC7, CDH8, CDK8, CHGB, CHI3L2, CLGN, CLK1, DCK, DLG3, DST, EFNB2, FCGRT, GPR4, GRSF1, HABP2, HRH1, HSPG2, IFNGR1,
IMPDH1, IRF6, ITGA5, KLF6, KRT2, LAMB2, MALL, MAP3K3, MAP4K2, MAPK3, MAPK6, MAPK7, MDM4, MMP2, NEK3, OSMR, PCSK7, PPP6C, PTGES, SEMA3F, SFRP5, SLK, SMO, SPIB, SRPK2,
TIMP3, TP73, TRIP6, VEGFC, VIM, WNT10B, XPO1, YES1, ZYX
